Organism: Rattus norvegicus
Source: Gene Ontology annotations
Aspect: biological process
Evidence codes: IBA biological aspect of ancestor; IEA electronic annotation; ISO sequence orthology

Genes annotated directly (11):
- Rnaseh1 (ribonuclease H1): acts upstream of or within, ISO | involved in, IBA
- Polg (DNA polymerase gamma, catalytic subunit): acts upstream of or within, ISO | involved in, IEA; IBA; ISO
- Primpol (primase and DNA directed polymerase): involved in, ISO
- Polg2 (DNA polymerase gamma 2, accessory subunit): acts upstream of or within, ISO | involved in, IBA; IEA; ISO
- Mgme1: involved in, ISO
- Tk2 (thymidine kinase 2): acts upstream of or within, ISO
- Ssbp1 (single stranded DNA binding protein 1): involved in, ISO
- Dnaja3 (DnaJ heat shock protein family (Hsp40) member A3): acts upstream of or within, ISO
- Twnk (twinkle mtDNA helicase): involved in, IEA; ISO
- Rrm2b (ribonucleotide reductase regulatory TP53 inducible subunit M2B): acts upstream of or within, ISO | involved in, IEA; ISO
- Rrm1 (ribonucleotide reductase catalytic subunit M1): involved in, IEA; ISO

Shown not to apply (1):
- Tefm: involved in, ISO

GO term: mitochondrial DNA replication
The process in which new strands of DNA are synthesized in the mitochondrion.
Identifier: GO:0006264
Synonyms: mtDNA replication; replication of mitochondrial DNA
Parent terms: is a DNA-templated DNA replication; is a mitochondrial DNA metabolic process
